Organism: Homo sapiens
Source: miEAA, miRWalk Diseases mature

microRNAs (1):
- hsa-miR-221-3p

microRNA set: Cryptosporidiosis
